# negative regulation of cell adhesion involved in substrate-bound cell migration

Organism: Sus scrofa
Source: Gene Ontology annotations
Aspect: biological process
Evidence codes: IEA electronic annotation

The disassembly of adhesions at the front and rear of a migrating cell. At the leading edge, adhesion disassembly accompanies the formation of new protrusions; at the cell rear, it promotes tail retraction.

Genes annotated directly (1):
- PTPRC (protein tyrosine phosphatase receptor type C): involved in, IEA

Identifier: GO:0006933
Synonyms: substrate-bound cell migration, cell release from substrate
Parent terms: is a negative regulation of cell adhesion; part of substrate-dependent cell migration
